pheochromocytoma/paraganglioma syndrome 3
Rattus norvegicus, Alliance of Genome Resources disease annotations

A paraganglioma characterized by the development of neuroendocrine tumors, usually in adulthood that has material_basis_in heterozygous mutation in the SDHC gene.

Identifier: DOID:0061218
Synonyms: extraadrenal pheochromocytoma and cervical paraganglioma; familial extraadrenal pheochromocytoma; familial glomus tumors 3; hereditary extraadrenal paragangliomas; Paragangliomas 3; PGL3
Parent terms: is a Hereditary Paraganglioma-Pheochromocytoma Syndromes
Evidence codes: IEA electronic annotation

Associated genes (1):
- Sdhc (succinate dehydrogenase complex subunit C): implicated via orthology, IEA based on SDHC (Hsa)
